Abnormal pupillary light reflex
Homo sapiens, Human Phenotype Ontology gene annotations

An abnormality of the reflex that controls the diameter of the pupil, in response to the intensity of light that falls on the retina of the eye.

Identifier: HP:0007695
Parent terms: is a Abnormal pupillary function
Child terms with annotated genes: Slow pupillary light response (46)

Genes with this phenotype in their diseases (17):
- ALMS1 (ALMS1 centrosome and basal body associated protein): Severe early-childhood-onset retinal dystrophy (ORPHA:364055, frequent)
- ATF6 (activating transcription factor 6): Achromatopsia (ORPHA:49382, occasional)
- CABP4 (calcium binding protein 4): Severe early-childhood-onset retinal dystrophy (ORPHA:364055, frequent)
- CNGA3 (cyclic nucleotide gated channel subunit alpha 3): Achromatopsia (ORPHA:49382, occasional)
- CNGB3 (cyclic nucleotide gated channel subunit beta 3): Achromatopsia (ORPHA:49382, occasional)
- GNAT2 (G protein subunit alpha transducin 2): Achromatopsia (ORPHA:49382, occasional)
- KCNJ13 (potassium inwardly rectifying channel subfamily J member 13): Severe early-childhood-onset retinal dystrophy (ORPHA:364055, frequent)
- LCA5 (lebercilin LCA5): Severe early-childhood-onset retinal dystrophy (ORPHA:364055, frequent)
- LRAT (lecithin retinol acyltransferase): Severe early-childhood-onset retinal dystrophy (ORPHA:364055, frequent)
- OTX2 (orthodenticle homeobox 2): Severe early-childhood-onset retinal dystrophy (ORPHA:364055, frequent)
- PDE6C (phosphodiesterase 6C): Achromatopsia (ORPHA:49382, occasional)
- PDE6H (phosphodiesterase 6H): Achromatopsia (ORPHA:49382, occasional)
- PRPH2 (peripherin 2): Severe early-childhood-onset retinal dystrophy (ORPHA:364055, frequent)
- RPE65 (retinoid isomerohydrolase RPE65): Severe early-childhood-onset retinal dystrophy (ORPHA:364055, frequent)
- RPGR (retinitis pigmentosa GTPase regulator): Achromatopsia (ORPHA:49382, occasional)
- SH3TC2 (SH3 domain and tetratricopeptide repeats 2): Charcot-Marie-Tooth disease type 4C (OMIM:601596); Charcot-Marie-Tooth disease type 4C (ORPHA:99949, occasional)
- SPATA7 (spermatogenesis associated 7): Severe early-childhood-onset retinal dystrophy (ORPHA:364055, frequent)

Further genes annotated to more specific terms (37):
AIMP1 AIPL1 CEP290 CHRM3 CHRNA3 COL13A1 COL18A1 COL25A1 COLQ CRB1 CRX FDXR GALC GDF6 GUCY2D IFT140 IMPDH1 IQCB1 KIF21A KLC4 LAMB2 MPZ NMNAT1 PCYT1A PHOX2A
PMP22 PRPS1 PSAP RD3 RDH12 RPGRIP1 TUBA1A TUBB2B TUBB3 TUBB4B TULP1 USP45
